# Joubert syndrome 15

Organism: Rattus norvegicus
Source: Alliance of Genome Resources disease annotations
Evidence codes: IEA electronic annotation

A Joubert syndrome characterized by ataxia, hypotonia, delayed psychomotor development, and variable mental retardation that has material basis in homozygous mutation in the CEP41 gene on chromosome 7q32.

Associated genes (1):
- Cep41 (centrosomal protein 41): implicated via orthology, IEA based on CEP41 (Hsa)

Identifier: DOID:0110984
Synonyms: JBTS15
Parent terms: is a Joubert syndrome; is a digenic disease; is a intellectual disability
